hsa03430 Mismatch repair
Homo sapiens, miEAA, miRWalk Pathways mature

microRNAs (53):
hsa-let-7b-5p, hsa-miR-101-3p, hsa-miR-222-3p, hsa-miR-326, hsa-miR-124-3p, hsa-miR-1301-3p, hsa-miR-296-3p, hsa-miR-30a-5p, hsa-miR-19b-3p, hsa-miR-155-5p, hsa-miR-615-3p, hsa-miR-183-5p, hsa-miR-16-5p, hsa-miR-130b-5p, hsa-miR-29a-3p, hsa-miR-186-5p, hsa-miR-196a-5p, hsa-miR-324-5p, hsa-miR-345-5p, hsa-miR-20a-5p, hsa-miR-877-3p, hsa-miR-324-3p, hsa-miR-24-3p, hsa-miR-1226-3p, hsa-miR-15a-5p,
hsa-miR-30e-5p, hsa-miR-215-5p, hsa-miR-193b-3p, hsa-miR-92a-3p, hsa-miR-149-5p, hsa-miR-375-3p, hsa-miR-484, hsa-miR-744-5p, hsa-miR-93-5p, hsa-miR-26a-5p, hsa-miR-335-5p, hsa-miR-103a-3p, hsa-miR-23b-3p, hsa-miR-339-5p, hsa-miR-151a-3p, hsa-miR-34a-5p, hsa-let-7e-5p, hsa-miR-18a-5p, hsa-miR-21-5p, hsa-miR-106b-5p, hsa-miR-130b-3p, hsa-miR-31-5p, hsa-miR-26b-5p, hsa-miR-92b-3p, hsa-miR-196b-5p,
hsa-miR-1-3p, hsa-miR-192-5p, hsa-miR-96-5p
